MP:0008784 craniorachischisis
Mus musculus, Enrichr library MGI Mammalian Phenotype 2017

Set type: genes associated with a phenotype

Genes (10):
Csnk2a1 Map3k4 Fgfr1 Mthfd1l Scrib Sec24b Lrp6 Vangl2 Ptk7 Amt
